Organism: Rattus norvegicus
Source: miEAA, GO Annotations indirect mature

microRNAs (7):
rno-miR-101a-3p, rno-miR-133a-5p, rno-miR-195-5p, rno-miR-21-5p, rno-miR-27a-3p, rno-miR-27a-5p, rno-miR-29a-3p

microRNA set: negative regulation of miRNA transcription (GO:1902894)
